Organism: Homo sapiens
Source: DoRothEA
Confidence scale: A (highest, curated) to E (lowest, predicted from motifs or co-expression)

Confidence A, negative mode of regulation (1):
- CCND2 (cyclin D2)

Confidence A, positive mode of regulation (20):
IRF1, PRF1, MYD88, MUC1, IL6ST, BCL2L1, CSN2, OSM, CCND1, CCND3, ESR2, IGF1, PIM1, BCL6, IL2RA, IFNG, LONP1, BCL2, CEL, ESR1

Transcription factor: STAT5A (signal transducer and activator of transcription 5A)
